# cerebral cavernous malformation

Organism: Danio rerio
Source: Alliance of Genome Resources disease annotations
Evidence codes: IEA electronic annotation; TAS traceable author statement

A cerebrovascular disease that is characterized by dilated blood-filled capillaries lacking structural support.

Associated genes (23):
- cdc42bpaa (CDC42 binding protein kinase alpha (DMPK-like) a): implicated via orthology, IEA based on mrck-1 (Cel)
- lmtk2 (lemur tail kinase 2): implicated via orthology, IEA based on Krit1 (Mmu)
- ccm2 (CCM2 scaffold protein): implicated, TAS PMID:39991834; TAS PMID:34013885
- ace (angiotensin I converting enzyme (peptidyl-dipeptidase A) 1): implicated via orthology, IEA based on ACE (Hsa)
- pdcd10b (programmed cell death 10b): implicated via orthology, IEA based on ccm-3 (Cel)
- map3k3 (mitogen-activated protein kinase kinase kinase 3): implicated via orthology, IEA based on MAP3K3 (Hsa)
- stk24a (serine/threonine kinase 24a (STE20 homolog, yeast)): implicated via orthology, IEA based on gck-1 (Cel)
- rnf213a (ring finger protein 213a): implicated, TAS (zf1061) PMID:32248732; TAS (zf1060) PMID:32248732
- pon1 (paraoxonase 1): implicated via orthology, IEA based on PON1 (Hsa)
- cdc42l (cell division cycle 42, like): implicated via orthology, IEA based on cdc-42 (Cel)
- pik3ca (phosphatidylinositol-4,5-bisphosphate 3-kinase, catalytic subunit alpha): implicated via orthology, IEA based on PIK3CA (Hsa)
- cdc42 (cell division cycle 42): implicated via orthology, IEA based on cdc-42 (Cel)
- cdc42bpb (CDC42 binding protein kinase beta (DMPK-like)): implicated via orthology, IEA based on mrck-1 (Cel)
- kdr (kinase insert domain receptor (a type III receptor tyrosine kinase)): marker via orthology, IEA based on KDR (Hsa)
- ptena (phosphatase and tensin homolog A): marker via orthology, IEA based on PTEN (Hsa)
- ptenb (phosphatase and tensin homolog B): marker via orthology, IEA based on PTEN (Hsa)
- krit1 (KRIT1 ankyrin repeat containing): implicated via orthology, IEA based on KRIT1 (Hsa); IEA based on KRIT1 (Hsa), Krit1 (Mmu), kri-1 (Cel)
- cdc42bpab (CDC42 binding protein kinase alpha (DMPK-like) b): implicated via orthology, IEA based on mrck-1 (Cel)
- pdcd10a (programmed cell death 10a): implicated via orthology, IEA based on ccm-3 (Cel)
- stk25b (serine/threonine kinase 25b): implicated via orthology, IEA based on gck-1 (Cel)
- flt1 (fms related receptor tyrosine kinase 1): marker via orthology, IEA based on FLT1 (Hsa)
- stk25a (serine/threonine kinase 25a): implicated via orthology, IEA based on gck-1 (Cel)
- stk26 (serine/threonine protein kinase 26): implicated via orthology, IEA based on gck-1 (Cel)

Further genes annotated to more specific terms (1):
ptgis

Identifier: DOID:0060669
Synonyms: brain cavernous hemangioma; brain cavernous hemangiomas; CAM; Cavernous Angioma, Central Nervous System; Cavernous Angiomatous Malformation; cavernous angiomatous malformations
Parent terms: is a cavernous hemangioma; is a central nervous system hemangioma; is a cerebrovascular disease; is a Central Nervous System Vascular Malformations
Child terms with annotated genes: Familial Cerebral Cavernous Malformation (5)
